Absent Optic Nerve (MP:0001333)
Mus musculus, Enrichr library KOMP2 Mouse Phenotypes 2022

Set type: genes associated with a phenotype
Resource: https://www.mousephenotype.org/

Genes (14):
Ccdc25, Cacna1f, Timp4, Dsc3, Npas2, Angptl4, Krit1, Prepl, Atg9b, Rbm20, Crbn, Phldb2, Gpx7, Bnip3
